# lower motor neuron syndrome with late-adult onset

Organism: Homo sapiens
Source: GenCC gene-disease validity submissions

Genes (1):
- CHCHD10 (coiled-coil-helix-coiled-coil-helix domain containing 10): strong (autosomal dominant, Genomics England PanelApp); strong (autosomal dominant, Labcorp Genetics (formerly Invitae)) PMID:21715705 PMID:25428574; supportive (autosomal dominant, Orphanet) PMID:25428574

Identifier: MONDO:0014025
